Organism: Schizosaccharomyces pombe
Source: Gene Ontology annotations
Aspect: cellular component
Evidence codes: IBA biological aspect of ancestor; IC inferred by curator; IDA direct assay; IEA electronic annotation

Genes annotated directly (17):
- orc1 (origin recognition complex subunit Orc1): part of, IC PMID:10535928
- mcm3 (MCM DNA helicase complex subunit Mcm3): part of, IC PMID:9366552; IEA
- orc4 (origin recognition complex subunit Orc4): part of, IC PMID:10535928
- mcm2 (MCM DNA helicase complex subunit Mcm2): part of, IC PMID:9366552; IEA
- orc3 (origin recognition complex subunit Orp3): part of, IBA
- orc5 (origin recognition complex subunit Orc5): part of, IC PMID:10535928
- sld3: part of, IBA
- orc6 (origin recognition complex subunit Orc6): part of, IC PMID:10535928
- mcm6 (MCM DNA helicase complex subunit Mcm6): part of, IC PMID:9366552; IEA
- rad4 (BRCT domain protein Rad4): part of, IDA PMID:21945095
- cdc45: part of, IDA PMID:16990792; IBA
- drc1: part of, IBA
- orc2 (origin recognition complex subunit Orc2): part of, IC PMID:10535928
- dpb2 (DNA polymerase epsilon catalytic subunit B Dpb2): part of, IC
- mcm7: part of, IC PMID:9366552; IEA
- mcm4 (MCM DNA helicase complex subunit Mcm4): part of, IC PMID:9366552; IEA
- mcm5 (MCM DNA helicase complex subunit Mcm5): part of, IC PMID:9366552; IEA

Further genes annotated to more specific terms (4):
psf3, sld5, psf1, psf2

GO term: DNA replication preinitiation complex
A protein-DNA complex assembled at eukaryotic DNA replication origins immediately prior to the initiation of DNA replication. The preinitiation complex is formed by the assembly of additional proteins onto an existing prereplicative complex. In budding yeast, the additional proteins might include Cdc45p, Sld2p, Sld3p, Dpb11p, DNA polymerases, and others; in fission yeast the GINS complex is present.
Identifier: GO:0031261
Synonyms: pre-IC
Parent terms: is a protein-DNA complex; is a nuclear protein-containing complex; part of nucleoplasm
Child terms with annotated genes: GINS complex (4); CMG complex (1)
